Gene list: Carbamoyl phosphate synthetase 1 deficiency
Species: Homo sapiens
Database: Enrichr library Rare Diseases AutoRIF Gene Lists
Set type: genes associated with a disease
Resource: https://amp.pharm.mssm.edu/geneshot/

Genes (11):
ASL ASS1 BOLL CPS1 ERF GAN MAL NAGS OTC SERAC1 TMEM70
